branchiootorenal syndrome 1
Caenorhabditis elegans, Alliance of Genome Resources disease annotations

A branchiootorenal syndrome that has material basis in heterozygous mutation in the EYA1 gene on chromosome 8q13.3.

Identifier: DOID:0111423
Synonyms: BOR1
Parent terms: is a branchiootorenal syndrome
Evidence codes: IEA electronic annotation

Associated genes (1):
- eya-1 (Protein phosphatase eya-1): implicated via orthology, IEA based on EYA1 (Hsa)
